GO term: egg activation
Species: Mus musculus
Database: Gene Ontology annotations
Description: The process in which the egg becomes metabolically active, initiates protein and DNA synthesis and undergoes structural changes to its cortex and/or cytoplasm.
Identifier: GO:0007343
Parent terms: is a cell activation; part of single fertilization
Child terms with annotated genes: activation of meiosis involved in egg activation (3); prevention of polyspermy (8); positive regulation of cytosolic calcium ion concentration involved in egg activation (1)
Aspect: biological process
Evidence codes: IDA direct assay; IEA electronic annotation; ISO sequence orthology; ISS sequence or structural similarity

Genes annotated directly (3):
- Plcz1 (phospholipase C, zeta 1): acts upstream of or within, IDA PMID:12117804 | involved in, IEA; ISO
- Cast (calpastatin): involved in, ISO
- Wbp2nl (WBP2 N-terminal like): involved in, ISS PMID:17289678

Further genes annotated to more specific terms (11):
Zp1, Tpst2, Astl, Zp2, Plcb1, Myh9, Camk2b, Plat, Adam24, Npr2, Nlrp5
